# orofaciodigital syndrome I

Organism: Homo sapiens
Source: GenCC gene-disease validity submissions

Genes (1):
- OFD1 (OFD1 centriole and centriolar satellite protein): strong (x-linked, Labcorp Genetics (formerly Invitae)) PMID:16783569 PMID:18546297; supportive (x-linked, Orphanet) PMID:20301367; definitive (x-linked, G2P) PMID:9198060 PMID:9482645

Identifier: MONDO:0010702
